Organism: Homo sapiens
Source: miEAA, miRTarBase mature

microRNAs (17):
- hsa-miR-3187-5p
- hsa-miR-335-5p
- hsa-miR-6860
- hsa-miR-7703
- hsa-miR-508-5p
- hsa-miR-3195
- hsa-miR-661
- hsa-miR-6849-3p
- hsa-miR-1285-3p
- hsa-miR-5186
- hsa-miR-766-3p
- hsa-miR-5189-5p
- hsa-miR-4793-3p
- hsa-miR-6720-5p
- hsa-miR-6512-3p
- hsa-miR-939-3p
- hsa-miR-612

microRNA set: VWA7
